aplasia/hypoplasia involving bones of the lower limbs
Homo sapiens, Harmonizome dataset HPO Gene-Disease Associations

Absence (due to failure to form) or underdevelopment of the bones of the lower limbs. (Human Phenotype Ontology, HP_0006493)

Link: http://compbio.charite.de/hpoweb/showterm?id=HP:0006493
Set type: phenotype
Association: gene-phenotype associations by mapping disease genes to disease phenotypes
Measurement: association by data aggregation

Genes (208):
ABCC9, ACVR1, ADAMTS10, ADAMTS2, ADAMTSL2, AGPS, ALOX12B, ALPL, AMER1, ARHGAP31, ARID1A, ARID1B, ARL6, ASXL1, ATR, B3GALT6, B3GLCT, BBS1, BBS10, BBS12, BBS2, BBS4, BBS5, BBS7, BBS9,
BHLHA9, BMP2, BMP4, BMPR1B, BPNT2, C12orf57, CANT1, CCBE1, CDC6, CDKL5, CDT1, CEP290, CHRNG, CHST3, CHSY1, CHUK, COL11A1, COL2A1, COL3A1, COMP, CTC1, CTSK, CUL4B, DCHS1, DHCR7,
DOCK6, DOLK, DYM, DYNC2H1, DYNC2I1, DYNC2I2, EIF4A3, EOGT, ESCO2, EZH2, FAM111A, FAT4, FBN1, FBXL4, FGD1, FGFR1, FGFR2, FGFR3, FIG4, FKBP10, FLNA, FLNB, FMR1, FOXG1, GABRD,
GDF5, GHR, GJA1, GNAS, GPC3, GPC4, GPC6, HBA1, HBA2, HDAC4, HDAC6, HDAC8, HOXA13, HOXD13, HYLS1, IDUA, IFT122, IFT140, IFT172, IFT27, IFT80, IHH, INPPL1, KAT6B, KCNAB2,
KCNJ2, KCNJ8, KDM5C, KIF22, KMT2A, LIFR, LIG4, LMBR1, LMX1B, LTBP2, LZTFL1, MASP1, MATN3, MBD5, MECP2, MGP, MIPOL1, MKKS, MKS1, MMP9, MYCN, NDN, NEK1, NGLY1, NIPBL,
NOG, NOTCH1, NOTCH2, NPR2, NSUN2, NTNG1, OFD1, ORC1, ORC4, ORC6, PAPSS2, PDE4D, PHF6, PHYH, PIGL, PIGV, PITX1, POC1A, PORCN, PRDM16, PRKAR1A, PTHLH, RAB23, RAB33B, RAB3GAP2,
RAD21, RBM8A, RBPJ, RECQL4, RIPK4, RMRP, ROR2, RUNX2, SALL1, SALL4, SETBP1, SF3B4, SHOX, SIL1, SIX6, SKI, SLC26A2, SLC39A13, SLCO5A1, SMAD4, SMARCA2, SMARCA4, SMARCB1, SMARCE1, SMC1A,
SMC3, SMOC1, SNRPN, SOX11, SOX9, SPART, SULF1, TBCE, TBX15, TBX2, TBX22, TBX3, TBX4, TCTN3, TP63, TRAPPC2, TRIM32, TRIP11, TRPS1, TRPV4, TTC21B, TTC8, TWIST1, UBE2A, VPS13B,
WDPCP, WDR19, WDR35, WDR81, WNT10B, WNT7A, ZBTB16, ZDHHC15
